Organism: Homo sapiens
Source: MSigDB 2026.2.Hs, GO biological process

Members (97):
- ACTN4 (actinin alpha 4)
- DOCK1 (dedicator of cytokinesis 1)
- CRKL (CRK like proto-oncogene, adaptor protein)
- PARVA (parvin alpha)
- ILK (integrin linked kinase)
- RAC1 (Rac family small GTPase 1)
- RREB1 (ras responsive element binding protein 1)
- UNC13D (unc-13 homolog D)
- FGG (fibrinogen gamma chain)
- DOCK5 (dedicator of cytokinesis 5)
- ITGA8 (integrin subunit alpha 8)
- FER (FER tyrosine kinase)
- C1QBP (complement C1q binding protein)
- LAMA5 (laminin subunit alpha 5)
- ITGB7 (integrin subunit beta 7)
- MDK (midkine)
- RCC2 (regulator of chromosome condensation 2)
- GSK3B (glycogen synthase kinase 3 beta)
- P4HB (prolyl 4-hydroxylase subunit beta)
- OLFM4 (olfactomedin 4)
- LAMB1 (laminin subunit beta 1)
- ITGB3 (integrin subunit beta 3)
- PIK3R1 (phosphoinositide-3-kinase regulatory subunit 1)
- GBP1 (guanylate binding protein 1)
- WASHC2C (WASH complex subunit 2C)
- TESK1 (testis associated actin remodelling kinase 1)
- FGB (fibrinogen beta chain)
- LAMB4 (laminin subunit beta 4)
- SRCIN1 (SRC kinase signaling inhibitor 1)
- FBLN1 (fibulin 1)
- LAMC1 (laminin subunit gamma 1)
- HPSE (heparanase)
- RHOA (ras homolog family member A)
- GSK3A (glycogen synthase kinase 3 alpha)
- TACSTD2 (tumor associated calcium signal transducer 2)
- DMTN (dematin actin binding protein)
- MYOC (myocilin)
- NRP1 (neuropilin 1)
- HTN1 (histatin 1)
- KANK1 (KN motif and ankyrin repeat domains 1)
- CRK (CRK proto-oncogene, adaptor protein)
- CSPG5 (chondroitin sulfate proteoglycan 5)
- TYRO3 (TYRO3 protein tyrosine kinase)
- RAB1A (RAB1A, member RAS oncogene family)
- KIF14 (kinesin family member 14)
- NEDD9 (neural precursor cell expressed, developmentally down-regulated 9)
- SRGAP2 (SLIT-ROBO Rho GTPase activating protein 2)
- EPHA1 (EPH receptor A1)
- LAMC3 (laminin subunit gamma 3)
- PXN (paxillin)
- AP1AR (adaptor related protein complex 1 associated regulatory protein)
- ITGB1BP1 (integrin subunit beta 1 binding protein 1)
- SPRY4 (sprouty RTK signaling antagonist 4)
- RAC3 (Rac family small GTPase 3)
- NTN4 (netrin 4)
- MELTF (melanotransferrin)
- FERMT2 (FERM domain containing kindlin 2)
- CALR (calreticulin)
- FLNA (filamin A)
- PKP2 (plakophilin 2)
- CARMIL1 (capping protein regulator and myosin 1 linker 1)
- PEAK1 (pseudopodium enriched atypical kinase 1)
- HAS2 (hyaluronan synthase 2)
- FGA (fibrinogen alpha chain)
- ITGA4 (integrin subunit alpha 4)
- CDC42 (cell division cycle 42)
- TEK (TEK receptor tyrosine kinase)
- ARHGEF7 (Rho guanine nucleotide exchange factor 7)
- PTK2 (protein tyrosine kinase 2)
- ABL1 (ABL proto-oncogene 1, non-receptor tyrosine kinase)
- APOA1 (apolipoprotein A1)
- CIB1 (calcium and integrin binding 1)
- EPHB3 (EPH receptor B3)
- TRIOBP (TRIO and F-actin binding protein)
- MEGF11 (multiple EGF like domains 11)
- CORO1C (coronin 1C)
- LAMB2 (laminin subunit beta 2)
- VAMP3 (vesicle associated membrane protein 3)
- ITGAV (integrin subunit alpha V)
- CASS4 (Cas scaffold protein family member 4)
- MYADM (myeloid associated differentiation marker)
- EFNA1 (ephrin A1)
- RADIL (Rap associating with DIL domain)
- EFNA5 (ephrin A5)
- POSTN (periostin)
- LAMB3 (laminin subunit beta 3)
- PARVB (parvin beta)
- MICALL2 (MICAL like 2)
- PARVG (parvin gamma)
- NTN5 (netrin 5)
- S100A10 (S100 calcium binding protein A10)
- POPDC1 (popeye domain cAMP effector 1)
- ANTXR1 (ANTXR cell adhesion molecule 1)
- DAB2 (DAB adaptor protein 2)
- PDPN (podoplanin)
- FERMT3 (FERM domain containing kindlin 3)
- FN1 (fibronectin 1)

Gene list: GOBP_SUBSTRATE_ADHESION_DEPENDENT_CELL_SPREADING
substrate adhesion-dependent cell spreading
Exact source: GO:0034446
